Relations of Homo sapiens CTNND1 in MSigDB transcription factor motif sets, through Pathway Commons

CTNND1 has its expression controlled by ATF3; CDC5L; DDIT3; ELF1; FOXO4; GATA1; GATA4; GFI1; HMGA1; HNF1A; LEF1; MAFG; MAZ; MEF2A; MTF1; NFE2L1; PAX2; PAX4; POU2F1; PRRX2; SPI1; SRF; TCF3; TFCP2; VSX1.
CTNND1 has its expression controlled by ZEB1; ZIC1; ZIC2; ZIC3.